Gene set: TG(22:4(7Z,10Z,13Z,16Z)/18:1(11Z)/22:5(7Z,10Z,13Z,16Z,19Z))
Species: Homo sapiens
Database: Harmonizome dataset HMDB Metabolites of Enzymes
Link: http://www.hmdb.ca/metabolites/HMDB54727
Set type: metabolite
Association: protein-metabolite associations by manual literature curation
Measurement: association by literature curation

Genes (34):
APOA1, APOA4, APOA5, APOB, APOC3, APOE, CD36, CEL, CES1, CETP, CPT1A, CPT1B, CPT2, DGAT1, DGAT2, LIPA, LIPC, LIPE, LIPF, LIPG, LPL, MGLL, MOGAT1, MOGAT2, MOGAT3,
MTTP, P4HB, PLB1, PNLIP, PNLIPRP1, PNLIPRP2, PNPLA3, PNPLA4, SLC27A1
